microRNA set: ZFP69
Species: Homo sapiens
Database: miEAA, miRTarBase mature

microRNAs (1):
- hsa-miR-335-5p
